transcription regulator activator activity
Canis lupus familiaris, Gene Ontology annotations

A molecular function regulator that increases the activity of a transcription regulator via direct binding and/or post-translational modification.

Identifier: GO:0140537
Parent terms: is a molecular function activator activity
Aspect: molecular function
Evidence codes: IEA electronic annotation

Genes annotated directly: enables, IEA (11):
BICRA DDIT3 ELK1 HIF1A JMJD6 MBTPS2 NOTCH1 NSD3 SAV1 STK3 ZNF143
